# TFIID complex (mouse)

Organism: Mus musculus
Source: Enrichr library CORUM
Set type: subunits of a protein complex or assembly
Resource: http://mips.helmholtz-muenchen.de/genre/proj/corum/

Genes (12):
- Taf5 (TATA-box binding protein associated factor 5)
- Gm4799 (predicted gene 4799)
- Tbp (TATA box binding protein)
- Taf2 (TATA-box binding protein associated factor 2)
- Taf7 (TATA-box binding protein associated factor 7)
- Taf4 (TATA-box binding protein associated factor 4)
- LOC100048542
- Taf8 (TATA-box binding protein associated factor 8)
- Taf1 (TATA-box binding protein associated factor 1)
- Taf12 (TATA-box binding protein associated factor 12)
- Taf11 (TATA-box binding protein associated factor 11)
- Taf6 (TATA-box binding protein associated factor 6)
